ZNF26 (zinc finger protein 26)
Homo sapiens, ChEA3 tissue library, pancreas

Content: genes co-expressed with the factor in samples of this tissue

Co-expressed genes (300):
SAG, ZBTB8B, ACSF3, ZNF891, C4orf36, CICP27, ZBTB25, ODF2L, RPS6KA5, HLA-DQA1, HINFP, ZNF383, KCTD19, CA5A, PDZD7, ZNF665, TMEM212, ZNF765, GK5, CFAP74, CCDC122, NOPCHAP1, CYP1A2, ZNF37BP, ZBTB8A,
TRMT9B, FAM221A, KIF6, IGHVII-30-43, RPAP2, CCDC30, ZNF70, ZNF814, ASB3, ZNF506, KPNA5, ASTN2, TSPAN10, CATSPERG, CTC-281F24.3, FRK, KIAA1328, AC156455.2, SFT2D2, PSPN, AP4S1, ZNF527, C5AR2, CRYBB2P1, TRIM72,
BLOC1S6, LRIG2, CHST12, SULT1B1, RILPL1, ZNF713, ZNF556, TCF23, MIPOL1, NANOG, CORIN, RP11-307A17.2, MYLK3, HERC2P9, GABPB2, ZNF101, KCNG4, SCAND2P, LRRC57, PCBD2, ZNF793, CFLAR, MAS1, NPFFR1, PCDHB1,
PTCHD1, FAM227A, SLC35E3, MRPS17P1, ZNF8, TMEM45A, ATP1A4, MORC4, RP11-111M22.2, GOLGA2P5, GTF2IRD2, MPV17L, TMEM182, OPHN1, ADAM32, FAM228B, HAMP, HYKK, TRIM73, TBC1D8B, FCAR, AP1M1, LCLAT1, USP8, STRC,
TCEANC2, HTN1, CFAP251, CATSPER2, PIGL, MYO15A, ORC4, COL28A1, STAC2, C2orf92, INTU, TSLIG3C, ADGRD2, PCDHGA8, CRX, SCLY, FBXO15, RNFT2, GSG1, MDM4, MORN3, AGO3, ATXN3, MOBP, PDE6A,
YIPF4, CYSLTR1, ZNF611, STARD9, NUBPL, PRSS27, FSIP2, PEAK1, TFAP4, SLC52A1, AC004813.1, WDPCP, CFAP97D1, CFAP69, NIBAN3, CACNB4, ZNF471, SLC36A2, GYG2P1, TMEM266, SLC25A45, PPP5D1P, EPB41L4A, FAM241A, SLC1A6,
AC017081.1, AC017081.3, PEX26, EFCAB6, ADAMTSL3, USHBP1, TSEN2, SLC13A4, SPN, TRPV3, RP11-153M7.3, RASEF, PLEKHD1, HELB, LINC02210, SLC5A5, PINLYP, XPNPEP3, SFXN2, GPALPP1, PCDHGA6, NEK5, LRRC2, KLHL33, CYP4F8,
EFHC1, CDKL5, SLC25A16, SPATA17, LDHAL6CP, CSPG4P12, ALPK1, ZNF791, TMEM192, SEPTIN7P2, ATP9B, KCNMB1, CCL16, SLC9A4, CCDC169, ZNF347, CCDC180, IL12RB1, TIGD1, BORCS8, CNKSR3, RAD51D, VWA5B1, ARSG, CEP89,
ZNF233, ZDHHC15, N4BP2L2, CHFR, ACSM2B, MAPKAPK5, C12orf76, RP11-124L9.2, CA5B, OPA3, GNRHR2, SLC26A8, ASPA, ZSCAN30, ZC3H12D, TNFRSF9, NADSYN1, ACOT11, C2CD3, DDHD1, FBXW12, ZNF37A, LRRC74B, CASP16P, CDC20B,
ZNF385C, ZNF280D, FTO, PARP15, SLC60A2, CLN5, SMG1P7, XKR9, TMEM105, VPS53, ZNF426, XRCC2, HLA-V, EPPIN, C2orf81, MTRFR, OR7D2, AC073065.3, RDH16, HERC2P8, GRM6, SLC35A3, SPEF2, NRDE2, MMS22L,
HEMK1, CTCFL, SLC24A4, PABIR3, DRAXIN, CIMIP5, ZNF829, CTD-2521M24.4, DNAAF1, RBM28, TIMM23B, ALOX12P2, EYS, NAV3, SZT2, ZNF320, COLEC12, ZNF382, PXMP4, CLK3, RP11-551L14.4, AF111168.1, KCNV1, RP11-286N22.8, HERC2P5,
RRN3P1, ZNF557, ZNF445, SRGAP1, OLA1P3, MEIOC, RP11-15G8.1, GTF2IP7, PAAF1, ZNF419, KIR3DX1, SLC51A, RBM22P2, PRSS40A, ABCA9, TAF8, ZNF7, WFDC1, INPP5B, MTO1, GRAMD4P3, DMAC2L, SLC27A5, RYR3, AGBL1
